Organism: Aspergillus nidulans FGSC A4
Source: Gene Ontology annotations
Aspect: biological process
Evidence codes: IBA biological aspect of ancestor; IEA electronic annotation

Genes annotated directly (2):
- ANIA_06815: involved in, IBA; IEA
- ANIA_10903 (chlorohydrolase family protein): involved in, IBA; IEA

GO term: guanine catabolic process
The chemical reactions and pathways resulting in the breakdown of guanine, 2-amino-6-hydroxypurine, a purine that is one of the five main bases found in nucleic acids and a component of a number of phosphorylated guanosine derivatives whose metabolic or regulatory functions are important.
Identifier: GO:0006147
Synonyms: guanine breakdown; guanine catabolism; guanine degradation
Parent terms: is a purine nucleobase catabolic process; is a guanine metabolic process
